secondary plasmodesma
Arabidopsis thaliana, Gene Ontology annotations

A plasmodesma with a branched structure, often with many channels leading into a larger central cavity; found in older tissues and usually derived from preexisting primary plasmodesmata.

Identifier: GO:0009551
Parent terms: is a plasmodesma
Aspect: cellular component
Evidence codes: IMP mutant phenotype

Genes annotated directly (1):
- AT3G15380 (Plasma-membrane choline transporter family protein): located in, IMP PMID:27743414
